# transcription coactivator binding (GO:0001223)

Organism: Homo sapiens
Source: miEAA, GO Annotations indirect mature

microRNAs (948):
hsa-let-7a-3p, hsa-let-7a-5p, hsa-let-7b-3p, hsa-let-7b-5p, hsa-let-7c-5p, hsa-let-7d-5p, hsa-let-7e-5p, hsa-let-7f-1-3p, hsa-let-7f-2-3p, hsa-let-7f-5p, hsa-let-7g-5p, hsa-let-7i-5p, hsa-miR-1-3p, hsa-miR-100-5p, hsa-miR-101-3p, hsa-miR-103a-3p, hsa-miR-106a-3p, hsa-miR-106a-5p, hsa-miR-106b-3p, hsa-miR-106b-5p, hsa-miR-107, hsa-miR-10a-5p, hsa-miR-10b-3p, hsa-miR-10b-5p, hsa-miR-1179,
hsa-miR-1182, hsa-miR-1183, hsa-miR-1184, hsa-miR-1185-1-3p, hsa-miR-1185-2-3p, hsa-miR-1197, hsa-miR-1200, hsa-miR-1205, hsa-miR-1207-5p, hsa-miR-122-5p, hsa-miR-1226-3p, hsa-miR-1227-3p, hsa-miR-1228-3p, hsa-miR-1229-3p, hsa-miR-1233-5p, hsa-miR-1236-3p, hsa-miR-1238-5p, hsa-miR-124-3p, hsa-miR-124-5p, hsa-miR-1245a, hsa-miR-1246, hsa-miR-1249-5p, hsa-miR-1250-3p, hsa-miR-1251-5p, hsa-miR-1252-3p,
hsa-miR-1253, hsa-miR-1255a, hsa-miR-1255b-5p, hsa-miR-1258, hsa-miR-125a-5p, hsa-miR-125b-5p, hsa-miR-126-3p, hsa-miR-1260b, hsa-miR-1261, hsa-miR-1264, hsa-miR-1266-5p, hsa-miR-127-5p, hsa-miR-1273h-5p, hsa-miR-1275, hsa-miR-1277-3p, hsa-miR-1277-5p, hsa-miR-128-3p, hsa-miR-1281, hsa-miR-1285-3p, hsa-miR-1288-3p, hsa-miR-1288-5p, hsa-miR-1289, hsa-miR-129-5p, hsa-miR-1290, hsa-miR-1295b-5p,
hsa-miR-1296-3p, hsa-miR-1297, hsa-miR-1301-3p, hsa-miR-1303, hsa-miR-1304-3p, hsa-miR-1304-5p, hsa-miR-1305, hsa-miR-1307-3p, hsa-miR-130a-3p, hsa-miR-130b-3p, hsa-miR-130b-5p, hsa-miR-1321, hsa-miR-1322, hsa-miR-1343-5p, hsa-miR-135a-5p, hsa-miR-135b-3p, hsa-miR-135b-5p, hsa-miR-137-3p, hsa-miR-138-1-3p, hsa-miR-138-5p, hsa-miR-139-3p, hsa-miR-140-5p, hsa-miR-141-3p, hsa-miR-142-3p, hsa-miR-142-5p,
hsa-miR-143-3p, hsa-miR-143-5p, hsa-miR-144-3p, hsa-miR-144-5p, hsa-miR-145-3p, hsa-miR-145-5p, hsa-miR-1468-3p, hsa-miR-146a-5p, hsa-miR-147a, hsa-miR-147b-3p, hsa-miR-148a-3p, hsa-miR-148b-3p, hsa-miR-149-3p, hsa-miR-149-5p, hsa-miR-150-5p, hsa-miR-151a-3p, hsa-miR-152-3p, hsa-miR-153-5p, hsa-miR-1537-5p, hsa-miR-154-3p, hsa-miR-154-5p, hsa-miR-155-5p, hsa-miR-15a-5p, hsa-miR-15b-3p, hsa-miR-15b-5p,
hsa-miR-16-1-3p, hsa-miR-16-2-3p, hsa-miR-16-5p, hsa-miR-17-3p, hsa-miR-17-5p, hsa-miR-181a-5p, hsa-miR-181b-5p, hsa-miR-181c-5p, hsa-miR-181d-5p, hsa-miR-182-5p, hsa-miR-1825, hsa-miR-1827, hsa-miR-183-5p, hsa-miR-185-5p, hsa-miR-186-5p, hsa-miR-18a-3p, hsa-miR-18a-5p, hsa-miR-18b-5p, hsa-miR-190a-3p, hsa-miR-191-5p, hsa-miR-1910-3p, hsa-miR-1910-5p, hsa-miR-1912-3p, hsa-miR-1915-3p, hsa-miR-192-5p,
hsa-miR-193b-3p, hsa-miR-194-3p, hsa-miR-194-5p, hsa-miR-195-3p, hsa-miR-195-5p, hsa-miR-196a-5p, hsa-miR-196b-5p, hsa-miR-197-3p, hsa-miR-199a-3p, hsa-miR-199a-5p, hsa-miR-199b-5p, hsa-miR-19a-3p, hsa-miR-19a-5p, hsa-miR-19b-1-5p, hsa-miR-19b-2-5p, hsa-miR-19b-3p, hsa-miR-200a-3p, hsa-miR-200b-3p, hsa-miR-200c-3p, hsa-miR-200c-5p, hsa-miR-203a-3p, hsa-miR-203b-3p, hsa-miR-204-5p, hsa-miR-205-3p, hsa-miR-205-5p,
hsa-miR-2054, hsa-miR-206, hsa-miR-20a-5p, hsa-miR-20b-5p, hsa-miR-21-3p, hsa-miR-21-5p, hsa-miR-210-3p, hsa-miR-2110, hsa-miR-2113, hsa-miR-2115-3p, hsa-miR-2116-5p, hsa-miR-215-3p, hsa-miR-215-5p, hsa-miR-217-5p, hsa-miR-218-5p, hsa-miR-219a-1-3p, hsa-miR-22-3p, hsa-miR-22-5p, hsa-miR-221-3p, hsa-miR-222-3p, hsa-miR-223-3p, hsa-miR-223-5p, hsa-miR-224-5p, hsa-miR-2276-3p, hsa-miR-23a-3p,
hsa-miR-23b-3p, hsa-miR-23b-5p, hsa-miR-24-3p, hsa-miR-2467-3p, hsa-miR-2467-5p, hsa-miR-25-3p, hsa-miR-2681-5p, hsa-miR-2682-3p, hsa-miR-2682-5p, hsa-miR-26a-5p, hsa-miR-26b-3p, hsa-miR-26b-5p, hsa-miR-27a-3p, hsa-miR-27b-3p, hsa-miR-297, hsa-miR-299-5p, hsa-miR-29a-3p, hsa-miR-29b-1-5p, hsa-miR-29b-3p, hsa-miR-29c-3p, hsa-miR-300, hsa-miR-301a-3p, hsa-miR-301b-3p, hsa-miR-302a-3p, hsa-miR-302a-5p,
hsa-miR-302b-3p, hsa-miR-302b-5p, hsa-miR-302c-3p, hsa-miR-302c-5p, hsa-miR-302d-3p, hsa-miR-302d-5p, hsa-miR-302e, hsa-miR-3064-5p, hsa-miR-3074-3p, hsa-miR-3074-5p, hsa-miR-30a-3p, hsa-miR-30b-3p, hsa-miR-30b-5p, hsa-miR-30c-1-3p, hsa-miR-30c-2-3p, hsa-miR-30c-5p, hsa-miR-30d-3p, hsa-miR-30e-3p, hsa-miR-30e-5p, hsa-miR-31-5p, hsa-miR-3117-3p, hsa-miR-3120-3p, hsa-miR-3121-3p, hsa-miR-3121-5p, hsa-miR-3122,
hsa-miR-3125, hsa-miR-3128, hsa-miR-3133, hsa-miR-3134, hsa-miR-3135b, hsa-miR-3143, hsa-miR-3148, hsa-miR-3149, hsa-miR-3150b-3p, hsa-miR-3152-5p, hsa-miR-3153, hsa-miR-3154, hsa-miR-3157-3p, hsa-miR-3157-5p, hsa-miR-3158-5p, hsa-miR-3160-3p, hsa-miR-3160-5p, hsa-miR-3161, hsa-miR-3162-3p, hsa-miR-3163, hsa-miR-3167, hsa-miR-3171, hsa-miR-3173-3p, hsa-miR-3175, hsa-miR-3180-5p,
hsa-miR-3183, hsa-miR-3185, hsa-miR-3187-5p, hsa-miR-3188, hsa-miR-3189-5p, hsa-miR-3190-5p, hsa-miR-3198, hsa-miR-32-3p, hsa-miR-32-5p, hsa-miR-3200-3p, hsa-miR-320a-3p, hsa-miR-320b, hsa-miR-320c, hsa-miR-320d, hsa-miR-323a-3p, hsa-miR-324-3p, hsa-miR-324-5p, hsa-miR-325, hsa-miR-326, hsa-miR-328-5p, hsa-miR-329-5p, hsa-miR-330-5p, hsa-miR-331-3p, hsa-miR-331-5p, hsa-miR-335-3p,
hsa-miR-335-5p, hsa-miR-338-3p, hsa-miR-338-5p, hsa-miR-339-5p, hsa-miR-33a-3p, hsa-miR-33a-5p, hsa-miR-33b-3p, hsa-miR-33b-5p, hsa-miR-340-3p, hsa-miR-342-3p, hsa-miR-346, hsa-miR-34a-3p, hsa-miR-34a-5p, hsa-miR-34b-5p, hsa-miR-34c-5p, hsa-miR-3529-3p, hsa-miR-3529-5p, hsa-miR-3605-5p, hsa-miR-3609, hsa-miR-361-5p, hsa-miR-3611, hsa-miR-3612, hsa-miR-3613-3p, hsa-miR-3613-5p, hsa-miR-3620-3p,
hsa-miR-3622a-3p, hsa-miR-3622b-3p, hsa-miR-363-3p, hsa-miR-3646, hsa-miR-3652, hsa-miR-3659, hsa-miR-365a-3p, hsa-miR-365b-3p, hsa-miR-3661, hsa-miR-3662, hsa-miR-3663-5p, hsa-miR-3666, hsa-miR-3667-3p, hsa-miR-3668, hsa-miR-367-3p, hsa-miR-3671, hsa-miR-3674, hsa-miR-3680-3p, hsa-miR-3682-3p, hsa-miR-3689a-3p, hsa-miR-3689a-5p, hsa-miR-3689b-3p, hsa-miR-3689b-5p, hsa-miR-3689c, hsa-miR-3689e,
hsa-miR-3689f, hsa-miR-3714, hsa-miR-371b-3p, hsa-miR-371b-5p, hsa-miR-372-3p, hsa-miR-373-3p, hsa-miR-373-5p, hsa-miR-374a-5p, hsa-miR-374b-5p, hsa-miR-375-3p, hsa-miR-377-3p, hsa-miR-377-5p, hsa-miR-378a-3p, hsa-miR-378a-5p, hsa-miR-379-5p, hsa-miR-381-3p, hsa-miR-383-3p, hsa-miR-383-5p, hsa-miR-3913-5p, hsa-miR-3916, hsa-miR-3919, hsa-miR-3924, hsa-miR-3925-3p, hsa-miR-3926, hsa-miR-3927-3p,
hsa-miR-3934-5p, hsa-miR-3942-3p, hsa-miR-3975, hsa-miR-3977, hsa-miR-409-3p, hsa-miR-421, hsa-miR-422a, hsa-miR-423-3p, hsa-miR-424-5p, hsa-miR-425-3p, hsa-miR-425-5p, hsa-miR-4255, hsa-miR-4264, hsa-miR-4267, hsa-miR-4268, hsa-miR-4271, hsa-miR-4272, hsa-miR-4273, hsa-miR-4276, hsa-miR-4280, hsa-miR-4282, hsa-miR-4284, hsa-miR-429, hsa-miR-4290, hsa-miR-4293,
hsa-miR-4294, hsa-miR-4295, hsa-miR-4300, hsa-miR-4306, hsa-miR-4307, hsa-miR-4309, hsa-miR-4323, hsa-miR-4324, hsa-miR-4325, hsa-miR-4328, hsa-miR-433-3p, hsa-miR-4418, hsa-miR-4422, hsa-miR-4428, hsa-miR-4429, hsa-miR-4430, hsa-miR-4433a-3p, hsa-miR-4433b-3p, hsa-miR-4434, hsa-miR-4436a, hsa-miR-4436b-5p, hsa-miR-4442, hsa-miR-4443, hsa-miR-4447, hsa-miR-4451,
hsa-miR-4453, hsa-miR-4458, hsa-miR-4463, hsa-miR-4464, hsa-miR-4465, hsa-miR-4468, hsa-miR-4470, hsa-miR-4472, hsa-miR-4480, hsa-miR-4481, hsa-miR-4485-5p, hsa-miR-4487, hsa-miR-4499, hsa-miR-449a, hsa-miR-449b-5p, hsa-miR-449c-3p, hsa-miR-449c-5p, hsa-miR-4500, hsa-miR-450a-1-3p, hsa-miR-450a-5p, hsa-miR-450b-5p, hsa-miR-4510, hsa-miR-4516, hsa-miR-4517, hsa-miR-452-5p,
hsa-miR-4520-2-3p, hsa-miR-4520-3p, hsa-miR-4524a-3p, hsa-miR-4524b-3p, hsa-miR-4525, hsa-miR-4528, hsa-miR-4529-3p, hsa-miR-4530, hsa-miR-4531, hsa-miR-4534, hsa-miR-4536-5p, hsa-miR-4538, hsa-miR-454-3p, hsa-miR-455-3p, hsa-miR-4633-3p, hsa-miR-4635, hsa-miR-4638-5p, hsa-miR-4641, hsa-miR-4643, hsa-miR-4644, hsa-miR-4645-3p, hsa-miR-4650-3p, hsa-miR-4658, hsa-miR-466, hsa-miR-4662a-5p,
hsa-miR-4665-5p, hsa-miR-4666a-3p, hsa-miR-4667-3p, hsa-miR-4667-5p, hsa-miR-4668-3p, hsa-miR-4668-5p, hsa-miR-4671-3p, hsa-miR-4677-3p, hsa-miR-4677-5p, hsa-miR-4679, hsa-miR-4682, hsa-miR-4684-3p, hsa-miR-4684-5p, hsa-miR-4690-3p, hsa-miR-4691-3p, hsa-miR-4693-3p, hsa-miR-4693-5p, hsa-miR-4695-3p, hsa-miR-4696, hsa-miR-4698, hsa-miR-4699-5p, hsa-miR-4700-5p, hsa-miR-4706, hsa-miR-4708-3p, hsa-miR-4709-3p,
hsa-miR-4712-3p, hsa-miR-4712-5p, hsa-miR-4716-3p, hsa-miR-4720-3p, hsa-miR-4723-3p, hsa-miR-4723-5p, hsa-miR-4725-3p, hsa-miR-4725-5p, hsa-miR-4726-3p, hsa-miR-4728-5p, hsa-miR-4733-3p, hsa-miR-4735-3p, hsa-miR-4739, hsa-miR-4745-5p, hsa-miR-4747-5p, hsa-miR-4748, hsa-miR-4749-5p, hsa-miR-4750-3p, hsa-miR-4753-3p, hsa-miR-4753-5p, hsa-miR-4756-3p, hsa-miR-4756-5p, hsa-miR-4758-3p, hsa-miR-4758-5p, hsa-miR-4761-5p,
hsa-miR-4762-5p, hsa-miR-4765, hsa-miR-4768-3p, hsa-miR-4770, hsa-miR-4772-3p, hsa-miR-4772-5p, hsa-miR-4774-3p, hsa-miR-4775, hsa-miR-4778-3p, hsa-miR-4778-5p, hsa-miR-4779, hsa-miR-4781-3p, hsa-miR-4783-5p, hsa-miR-4784, hsa-miR-4786-3p, hsa-miR-4786-5p, hsa-miR-4789-3p, hsa-miR-4790-3p, hsa-miR-4793-3p, hsa-miR-4793-5p, hsa-miR-4794, hsa-miR-4796-3p, hsa-miR-4797-3p, hsa-miR-4797-5p, hsa-miR-4799-5p,
hsa-miR-4800-3p, hsa-miR-4802-3p, hsa-miR-483-3p, hsa-miR-483-5p, hsa-miR-484, hsa-miR-485-3p, hsa-miR-485-5p, hsa-miR-486-5p, hsa-miR-487a-3p, hsa-miR-488-5p, hsa-miR-491-5p, hsa-miR-494-3p, hsa-miR-495-3p, hsa-miR-497-3p, hsa-miR-497-5p, hsa-miR-498-5p, hsa-miR-5000-3p, hsa-miR-5000-5p, hsa-miR-5001-3p, hsa-miR-5002-5p, hsa-miR-5007-5p, hsa-miR-5009-3p, hsa-miR-500a-3p, hsa-miR-500a-5p, hsa-miR-500b-3p,
hsa-miR-501-5p, hsa-miR-5010-3p, hsa-miR-5010-5p, hsa-miR-5011-5p, hsa-miR-503-5p, hsa-miR-504-3p, hsa-miR-504-5p, hsa-miR-506-5p, hsa-miR-507, hsa-miR-508-5p, hsa-miR-5089-3p, hsa-miR-509-3-5p, hsa-miR-509-3p, hsa-miR-509-5p, hsa-miR-5090, hsa-miR-5093, hsa-miR-5094, hsa-miR-5100, hsa-miR-511-3p, hsa-miR-512-5p, hsa-miR-513a-5p, hsa-miR-515-3p, hsa-miR-515-5p, hsa-miR-517-5p, hsa-miR-5189-5p,
hsa-miR-5193, hsa-miR-5195-3p, hsa-miR-5196-3p, hsa-miR-5196-5p, hsa-miR-519a-3p, hsa-miR-519b-3p, hsa-miR-519c-3p, hsa-miR-519d-3p, hsa-miR-519d-5p, hsa-miR-519e-3p, hsa-miR-519e-5p, hsa-miR-520a-3p, hsa-miR-520b-3p, hsa-miR-520c-3p, hsa-miR-520d-3p, hsa-miR-520e-3p, hsa-miR-520f-3p, hsa-miR-526b-3p, hsa-miR-526b-5p, hsa-miR-532-5p, hsa-miR-539-3p, hsa-miR-543, hsa-miR-544a, hsa-miR-544b, hsa-miR-545-5p,
hsa-miR-548a-3p, hsa-miR-548ac, hsa-miR-548ae-3p, hsa-miR-548ah-3p, hsa-miR-548ah-5p, hsa-miR-548aj-3p, hsa-miR-548aj-5p, hsa-miR-548am-3p, hsa-miR-548ao-5p, hsa-miR-548aq-3p, hsa-miR-548ar-3p, hsa-miR-548au-3p, hsa-miR-548av-3p, hsa-miR-548aw, hsa-miR-548ax, hsa-miR-548az-3p, hsa-miR-548az-5p, hsa-miR-548bb-3p, hsa-miR-548c-3p, hsa-miR-548d-3p, hsa-miR-548e-3p, hsa-miR-548e-5p, hsa-miR-548f-3p, hsa-miR-548f-5p, hsa-miR-548g-5p,
hsa-miR-548h-3p, hsa-miR-548j-3p, hsa-miR-548s, hsa-miR-548t-5p, hsa-miR-548x-3p, hsa-miR-548x-5p, hsa-miR-548z, hsa-miR-550b-2-5p, hsa-miR-550b-3p, hsa-miR-551b-5p, hsa-miR-552-3p, hsa-miR-555, hsa-miR-556-5p, hsa-miR-557, hsa-miR-558, hsa-miR-5580-3p, hsa-miR-5582-3p, hsa-miR-5586-3p, hsa-miR-5589-3p, hsa-miR-5591-5p, hsa-miR-564, hsa-miR-567, hsa-miR-568, hsa-miR-5680, hsa-miR-5681b,
hsa-miR-5682, hsa-miR-5685, hsa-miR-5688, hsa-miR-5692a, hsa-miR-5693, hsa-miR-5694, hsa-miR-5695, hsa-miR-5698, hsa-miR-5701, hsa-miR-5703, hsa-miR-571, hsa-miR-574-3p, hsa-miR-574-5p, hsa-miR-576-3p, hsa-miR-577, hsa-miR-585-5p, hsa-miR-589-3p, hsa-miR-590-5p, hsa-miR-591, hsa-miR-593-3p, hsa-miR-595, hsa-miR-599, hsa-miR-601, hsa-miR-603, hsa-miR-605-3p,
hsa-miR-605-5p, hsa-miR-607, hsa-miR-6072, hsa-miR-6073, hsa-miR-6076, hsa-miR-6077, hsa-miR-6079, hsa-miR-6081, hsa-miR-6086, hsa-miR-6088, hsa-miR-612, hsa-miR-6127, hsa-miR-6129, hsa-miR-6130, hsa-miR-6133, hsa-miR-6134, hsa-miR-615-3p, hsa-miR-615-5p, hsa-miR-616-3p, hsa-miR-616-5p, hsa-miR-621, hsa-miR-622, hsa-miR-625-3p, hsa-miR-625-5p, hsa-miR-628-3p,
hsa-miR-631, hsa-miR-637, hsa-miR-642b-5p, hsa-miR-6499-3p, hsa-miR-650, hsa-miR-6500-5p, hsa-miR-6504-3p, hsa-miR-6507-3p, hsa-miR-6509-3p, hsa-miR-6509-5p, hsa-miR-651-3p, hsa-miR-6511a-3p, hsa-miR-6511a-5p, hsa-miR-6511b-3p, hsa-miR-6512-3p, hsa-miR-6512-5p, hsa-miR-6513-5p, hsa-miR-6514-5p, hsa-miR-6515-3p, hsa-miR-6515-5p, hsa-miR-6516-5p, hsa-miR-652-3p, hsa-miR-653-5p, hsa-miR-656-3p, hsa-miR-658,
hsa-miR-660-3p, hsa-miR-661, hsa-miR-664a-5p, hsa-miR-665, hsa-miR-670-3p, hsa-miR-671-5p, hsa-miR-6715a-3p, hsa-miR-6715b-3p, hsa-miR-6720-5p, hsa-miR-6722-5p, hsa-miR-6726-5p, hsa-miR-6729-3p, hsa-miR-6731-3p, hsa-miR-6731-5p, hsa-miR-6732-3p, hsa-miR-6733-5p, hsa-miR-6734-3p, hsa-miR-6736-3p, hsa-miR-6739-3p, hsa-miR-6739-5p, hsa-miR-6740-3p, hsa-miR-6741-3p, hsa-miR-6746-5p, hsa-miR-675-3p, hsa-miR-6755-5p,
hsa-miR-6757-3p, hsa-miR-6758-5p, hsa-miR-676-5p, hsa-miR-6760-3p, hsa-miR-6760-5p, hsa-miR-6761-5p, hsa-miR-6763-3p, hsa-miR-6764-5p, hsa-miR-6765-3p, hsa-miR-6765-5p, hsa-miR-6769b-3p, hsa-miR-6770-5p, hsa-miR-6771-5p, hsa-miR-6773-3p, hsa-miR-6775-5p, hsa-miR-6776-3p, hsa-miR-6777-5p, hsa-miR-6778-3p, hsa-miR-6778-5p, hsa-miR-6779-5p, hsa-miR-6780a-5p, hsa-miR-6780b-5p, hsa-miR-6781-3p, hsa-miR-6783-5p, hsa-miR-6784-3p,
hsa-miR-6785-5p, hsa-miR-6786-3p, hsa-miR-6787-3p, hsa-miR-6788-5p, hsa-miR-6790-5p, hsa-miR-6791-3p, hsa-miR-6794-3p, hsa-miR-6794-5p, hsa-miR-6795-5p, hsa-miR-6797-3p, hsa-miR-6797-5p, hsa-miR-6798-5p, hsa-miR-6799-5p, hsa-miR-6804-3p, hsa-miR-6806-5p, hsa-miR-6807-3p, hsa-miR-6807-5p, hsa-miR-6808-5p, hsa-miR-6809-3p, hsa-miR-6809-5p, hsa-miR-6812-3p, hsa-miR-6815-3p, hsa-miR-6818-3p, hsa-miR-6818-5p, hsa-miR-6827-3p,
hsa-miR-6828-5p, hsa-miR-6829-3p, hsa-miR-6831-5p, hsa-miR-6835-3p, hsa-miR-6835-5p, hsa-miR-6836-3p, hsa-miR-6840-3p, hsa-miR-6841-5p, hsa-miR-6843-3p, hsa-miR-6848-3p, hsa-miR-6849-3p, hsa-miR-6854-3p, hsa-miR-6856-5p, hsa-miR-6859-5p, hsa-miR-6860, hsa-miR-6862-3p, hsa-miR-6865-3p, hsa-miR-6866-5p, hsa-miR-6867-5p, hsa-miR-6868-3p, hsa-miR-6870-3p, hsa-miR-6870-5p, hsa-miR-6871-3p, hsa-miR-6871-5p, hsa-miR-6872-3p,
hsa-miR-6873-5p, hsa-miR-6874-5p, hsa-miR-6878-5p, hsa-miR-6879-3p, hsa-miR-6880-5p, hsa-miR-6883-3p, hsa-miR-6883-5p, hsa-miR-6884-3p, hsa-miR-6884-5p, hsa-miR-6885-3p, hsa-miR-6885-5p, hsa-miR-6887-5p, hsa-miR-6889-5p, hsa-miR-6890-3p, hsa-miR-6891-3p, hsa-miR-6891-5p, hsa-miR-6893-5p, hsa-miR-6895-3p, hsa-miR-7-1-3p, hsa-miR-7-2-3p, hsa-miR-7-5p, hsa-miR-708-5p, hsa-miR-7106-5p, hsa-miR-7108-3p, hsa-miR-7109-3p,
hsa-miR-7109-5p, hsa-miR-7111-5p, hsa-miR-7112-3p, hsa-miR-7151-3p, hsa-miR-7152-5p, hsa-miR-7155-5p, hsa-miR-7156-5p, hsa-miR-7158-3p, hsa-miR-744-3p, hsa-miR-744-5p, hsa-miR-7515, hsa-miR-758-3p, hsa-miR-765, hsa-miR-766-3p, hsa-miR-769-5p, hsa-miR-770-5p, hsa-miR-7703, hsa-miR-7704, hsa-miR-7843-3p, hsa-miR-7846-3p, hsa-miR-7848-3p, hsa-miR-7850-5p, hsa-miR-7852-3p, hsa-miR-7854-3p, hsa-miR-7855-5p,
hsa-miR-7977, hsa-miR-802, hsa-miR-8055, hsa-miR-8062, hsa-miR-8063, hsa-miR-8068, hsa-miR-8076, hsa-miR-8079, hsa-miR-8080, hsa-miR-8081, hsa-miR-8082, hsa-miR-8085, hsa-miR-8086, hsa-miR-8089, hsa-miR-8485, hsa-miR-873-5p, hsa-miR-874-3p, hsa-miR-876-5p, hsa-miR-877-5p, hsa-miR-887-5p, hsa-miR-888-5p, hsa-miR-889-3p, hsa-miR-889-5p, hsa-miR-891a-3p, hsa-miR-891a-5p,
hsa-miR-891b, hsa-miR-892b, hsa-miR-9-3p, hsa-miR-9-5p, hsa-miR-920, hsa-miR-92a-2-5p, hsa-miR-92a-3p, hsa-miR-92b-3p, hsa-miR-93-3p, hsa-miR-93-5p, hsa-miR-933, hsa-miR-935, hsa-miR-939-3p, hsa-miR-939-5p, hsa-miR-940, hsa-miR-942-3p, hsa-miR-942-5p, hsa-miR-943, hsa-miR-944, hsa-miR-95-5p, hsa-miR-96-5p, hsa-miR-98-3p, hsa-miR-98-5p
